Abnormal Maxillary Shelf Morphology MP:0004538
Mus musculus, Enrichr library MGI Mammalian Phenotype Level 4 2024

Set type: genes associated with a phenotype
Resource: http://www.informatics.jax.org/

Genes (10):
Alx1, Cdon, Rspo2, Spry2, Zeb1, Bnc2, Foxf2, Glg1, Bmp7, Pax6
